# nucleoside phosphotransferase activity

Organism: Xenopus tropicalis
Source: Gene Ontology annotations
Aspect: molecular function
Evidence codes: IBA biological aspect of ancestor; IEA electronic annotation; ISS sequence or structural similarity

Catalysis of the reaction: a nucleotide + a 2'-deoxynucleoside = a nucleoside + a 2'-deoxynucleoside 5'-monophosphate.

Genes annotated directly (2):
- nt5c2 (5'-nucleotidase, cytosolic II): enables, IEA; ISS (has input adenosine 5'-monophosphate(2-); has input inosine); ISS (has input 2'-deoxyguanosine 5'-monophosphate(2-); has input inosine); ISS (has input uridine 5'-monophosphate(2-); has input inosine); 5 more
- nt5dc4 (5'-nucleotidase domain containing 4): enables, IEA

Identifier: GO:0050146
Parent terms: is a phosphotransferase activity, alcohol group as acceptor; is a nucleobase-containing compound kinase activity
